Cold-induced sweating syndrome 1
Homo sapiens, GenCC gene-disease validity submissions

Identifier: MONDO:0010091

Genes (2):
- CLCF1 (cardiotrophin like cytokine factor 1): supportive (autosomal recessive, Orphanet) PMID:20400119 PMID:21370513
- CRLF1 (cytokine receptor like factor 1): definitive (autosomal recessive, Ambry Genetics); strong (autosomal recessive, Labcorp Genetics (formerly Invitae)) PMID:10359701 PMID:17436252; supportive (autosomal recessive, Orphanet) PMID:17436252 PMID:21370513; definitive (autosomal recessive, G2P) PMID:12509788 PMID:17436251
